Gene set: nitrofurantoin CTD 00006406
Species: Homo sapiens
Database: Enrichr library DSigDB
Set type: genes related to a drug: targets, kinase assay hits, perturbation signatures and literature links
Resource: http://tanlab.ucdenver.edu/DSigDB/DSigDBv1.0/

Genes (21):
- ABCB1 (ATP binding cassette subfamily B member 1)
- ABCB11 (ATP binding cassette subfamily B member 11)
- ABCG2 (ATP binding cassette subfamily G member 2 (JR blood group))
- CNTF (ciliary neurotrophic factor)
- CYP1A1 (cytochrome P450 family 1 subfamily A member 1)
- CYP1A2 (cytochrome P450 family 1 subfamily A member 2)
- CYP2C19 (cytochrome P450 family 2 subfamily C member 19)
- CYP2C9 (cytochrome P450 family 2 subfamily C member 9)
- CYP2D6 (cytochrome P450 family 2 subfamily D member 6 (gene/pseudogene))
- CYP3A4 (cytochrome P450 family 3 subfamily A member 4)
- GSR (glutathione-disulfide reductase)
- HCRTR1 (hypocretin receptor 1)
- MLLT3 (MLLT3 super elongation complex subunit)
- NFE2L2 (NFE2 like bZIP transcription factor 2)
- NQO1 (NAD(P)H quinone dehydrogenase 1)
- POR (cytochrome p450 oxidoreductase)
- PRMT1 (protein arginine methyltransferase 1)
- STAT1 (signal transducer and activator of transcription 1)
- STAT3 (signal transducer and activator of transcription 3)
- TDP1 (tyrosyl-DNA phosphodiesterase 1)
- USP1 (ubiquitin specific peptidase 1)
